Organism: Drosophila melanogaster
Source: Alliance of Genome Resources disease annotations
Evidence codes: IEA electronic annotation

Associated genes (1):
- ldd (lipid droplet defective): implicated via orthology, IEA based on ABCA4 (Hsa), Abca4 (Mmu)

Disease: cone-rod dystrophy 3
A cone-rod dystrophy that has material basis in homozygous or compound heterozygous mutation in the ABCA4 gene on chromosome 1p22.
Identifier: DOID:0111013
Synonyms: CORD3
Parent terms: is a cone-rod dystrophy
